Organism: Canis lupus familiaris
Source: Gene Ontology annotations
Aspect: cellular component
Evidence codes: IEA electronic annotation

Complexes and other annotated entities (2):
- familiaris (dog) lncRNA (ENSCAFG00845009718.1): part of, IEA
- familiaris (dog) lncRNA (ENSCAFG00000054154.1): part of, IEA

GO term: U11 snRNP
A ribonucleoprotein complex that contains small nuclear RNA U11, a heptameric ring of Sm proteins, as well as several proteins that are unique to the U11 snRNP, most of which remain associated with the U11 snRNA both while the U11 snRNP is free or assembled into a series of spliceosomal complexes.
Identifier: GO:0005692
Synonyms: snRNP U11
Parent terms: is a spliceosomal snRNP complex
